# epithelium development (GO:0060429)

Organism: Caenorhabditis elegans
Source: WormEnrichr library Coexpression Predicted GO Biological Process 2018
Set type: genes predicted for the term from their co-expression with genes already linked to it

Genes (98):
- acl-8 (Phospholipid/glycerol acyltransferase domain-containing protein)
- acly-2 (ATP-citrate synthase)
- agef-1 (SEC7 domain-containing protein)
- B0198.3 (Protein kinase domain-containing protein)
- C01F1.6 (Ankyrin repeat domain-containing protein)
- cdh-3 (Cadherin-3)
- cept-2 (diacylglycerol cholinephosphotransferase)
- chc-1 (putative clathrin heavy chain 1)
- clh-5 (Chloride channel protein)
- copa-1 (Coatomer subunit alpha)
- copb-1 (Coatomer subunit beta)
- copb-2 (putative coatomer subunit beta')
- cyld-1 (ubiquitinyl hydrolase 1)
- cyp-31A2 (CYtochrome P450 family)
- dab-1 (PID domain-containing protein)
- dhhc-8 (Palmitoyltransferase)
- ears-1 (glutamate--tRNA ligase)
- ebp-1 (microtubule End Binding Protein)
- efl-2 (Transcription factor efl-2)
- ego-2 (BRO1 domain-containing protein)
- epg-3 (Ectopic P granules protein 3;Transmembrane protein 49)
- farl-11 (DUF3402 domain-containing protein;Far11/STRP C-terminal domain-containing protein)
- gex-3 (Membrane-associated protein gex-3)
- gfat-1 (glutamine--fructose-6-phosphate transaminase (isomerizing))
- gfat-2 (glutamine--fructose-6-phosphate transaminase (isomerizing))
- gld-4 (Poly(A) RNA polymerase gld-4)
- hecd-1 (E3 ubiquitin-protein ligase;E3 ubiquitin-protein ligase hecd-1)
- hipr-1 (Huntington interacting protein related 1)
- hpo-11 (Protein kinase domain-containing protein)
- hxk-2 (Phosphotransferase)
- itsn-1 (Intersectin-1;SH3 domain-containing protein)
- lat-1 (Latrophilin-like protein 1)
- let-711 (CCR4-NOT transcription complex subunit let-711)
- lin-23 (F-box domain-containing protein;F-box/WD repeat-containing protein lin-23)
- lin-36 (Protein lin-36)
- lin-41 (Protein lin-41)
- lin-7 (Protein lin-7 homolog)
- M04F3.5 (IMD domain-containing protein)
- marc-6 (RING-type E3 ubiquitin transferase)
- mars-1 (Methionine--tRNA ligase, cytoplasmic;tRNA-binding domain-containing protein)
- max-2 (Serine/threonine-protein kinase max-2;non-specific serine/threonine protein kinase)
- mlst-8 (Target of rapamycin complex subunit lst8)
- mrck-1 (Serine/threonine-protein kinase mrck-1;non-specific serine/threonine protein kinase)
- mrp-4 (Multidrug resistance-associated protein 1)
- nhl-2 (B box-type domain-containing protein)
- npp-14 (Nuclear pore complex protein 14)
- npp-7 (RanBP2-type domain-containing protein)
- npp-9 (Nuclear Pore complex Protein)
- ocrl-1 (Rho-GAP domain-containing protein)
- pac-1 (GTPase-activating protein pac-1;PH domain-containing protein;Rho-GAP domain-containing protein)
- pad-1 (Protein pad-1)
- par-1 (Serine/threonine-protein kinase par-1)
- par-3 (PDZ domain-containing protein;Partitioning defective protein 3)
- par-4 (Serine/threonine-protein kinase par-4)
- phka-1 (Phosphorylase b kinase regulatory subunit;putative phosphorylase b kinase regulatory subunit alpha)
- phkb-1 (Phosphorylase b kinase regulatory subunit)
- pifk-1A (1-phosphatidylinositol 4-kinase;PhosphoInositide Four Kinase (PI-4 Kinase))
- pigw-1 (Phosphatidylinositol-glycan biosynthesis class W protein)
- plx-1 (Sema domain-containing protein)
- psme-4 (Proteasome activator complex subunit 4)
- pst-1 (Adenosine 3'-phospho 5'-phosphosulfate transporter 1)
- pxf-1 (Rap guanine nucleotide exchange factor;Rap guanine nucleotide exchange factor 2)
- pygl-1 (Alpha-1,4 glucan phosphorylase)
- rabx-5 (Rab5 GDP/GTP exchange factor)
- rde-12 (DEAD-box ATP-dependent RNA helicase rde-12)
- rin-1 (Protein kinase domain-containing protein;Protein sprint;Rab-GAP TBC domain-containing protein;SH2 domain-containing protein;TLDc domain-containing protein;VPS9 domain-containing protein)
- rle-1 (Regulation of longevity by E3 ubiquitin-protein ligase)
- rme-2 (EGF-like domain-containing protein)
- rme-8 (J domain-containing protein)
- sax-7 (Fibronectin type-III domain-containing protein;Neuroglian)
- sec-16A.1 (Protein transport protein sec-16A.1)
- smp-1 (Sema domain-containing protein;Semaphorin-1A)
- snf-6 (Sodium-dependent acetylcholine transporter)
- ssl-1 (Helicase ssl-1)
- T04A8.7 (1,4-alpha-glucan branching enzyme)
- T05H10.1 (Ubiquitin carboxyl-terminal hydrolase 47)
- tat-5 (Phospholipid-transporting ATPase;putative phospholipid-transporting ATPase tat-5)
- tftc-1 (GTF3C1 extended winged-helix domain-containing protein)
- tol-1 (TIR domain-containing protein)
- tsg-101 (Tumor susceptibility gene 101 protein)
- tsn-1 (Staphylococcal nuclease domain-containing protein 1)
- ttc-7 (TPR_REGION domain-containing protein;Tetratricopeptide repeat protein 7 N-terminal domain-containing protein)
- unc-11 (Phosphatidylinositol-binding clathrin assembly protein unc-11)
- unc-116 (Kinesin heavy chain)
- unc-16 (JNK-interacting protein)
- unc-60 (Actin-depolymerizing factor 2)
- uso-1 (Uso1_p115_head domain-containing protein)
- vab-1 (Ephrin receptor 1)
- vha-7 (V-type proton ATPase 116 kDa subunit a 4)
- vps-11 (Vacuolar protein sorting-associated protein 11 homolog)
- vps-35 (Vacuolar protein sorting-associated protein 35)
- vps-50 (Vps54_N domain-containing protein)
- vps-54 (Vacuolar protein sorting-associated protein 54)
- wve-1 (WH2 domain-containing protein;Wiskott-Aldrich syndrome protein family member)
- Y41D4A.4 (Transmembrane 9 superfamily member)
- Y56A3A.2 (Membrane-bound transcription factor site-2 protease)
- zfp-1 (Zinc finger protein zfp-1)
- zyg-9 (Zygote defective protein 9)
